# primary autosomal recessive microcephaly 29

Organism: Caenorhabditis elegans
Source: Alliance of Genome Resources disease annotations
Evidence codes: IEA electronic annotation

A primary autosomal recessive microcephaly that is characterized by small head circumference apparent at birth and associated with global developmental delay, impaired intellectual development, speech delay, and behavioral abnormalities and that has material basis in homozygous mutation in the PDCD6IP gene on chromosome 3p22.

Associated genes (1):
- alx-1 (Apoptosis-linked gene 2-interacting protein X 1): implicated via orthology, IEA based on PDCD6IP (Hsa)

Identifier: DOID:0051040
Synonyms: MCPH29
Parent terms: is a autosomal recessive primary microcephaly
